# regulation of neurotrophin TRK receptor signaling pathway

Organism: Macaca mulatta
Source: Gene Ontology annotations
Aspect: biological process
Evidence codes: IEA electronic annotation

Any process that modulates the frequency, rate or extent of the neurotrophin TRK receptor signaling pathway.

Genes annotated directly (1):
- ZDHHC17 (zinc finger DHHC-type palmitoyltransferase 17): involved in, IEA

Further genes annotated to more specific terms (5):
TMEM108, AGT, CYFIP2, AGTR2, WASF1

Identifier: GO:0051386
Synonyms: regulation of nerve growth factor receptor signalling pathway; regulation of NGF receptor signaling pathway; regulation of NGF receptor signalling pathway
Parent terms: is a regulation of signal transduction; is a regulation of cellular response to growth factor stimulus
Regulates: regulates neurotrophin TRK receptor signaling pathway
Child terms with annotated genes: negative regulation of neurotrophin TRK receptor signaling pathway (2); positive regulation of neurotrophin TRK receptor signaling pathway (3)
